Organism: Homo sapiens
Source: Harmonizome dataset TargetScan Predicted Conserved microRNA Targets
Set type: microRNA
Association: target gene-microRNA associations predicted using conserved miRNA seed sequences
Measurement: association by computational motif search

Genes (10):
DCUN1D4 ACVR1B DNMT3A SAMD4B FOXG1 QKI HNRNPA2B1 FGF14 SPOCK2 AGAP2

Gene list: hsa-miR-720
Link: http://www.targetscan.org/cgi-bin/targetscan/vert_70/targetscan.cgi?mirg=hsa-miR-720
